LEF1 (lymphoid enhancer binding factor 1)
Homo sapiens, ChEA3 tissue library, innate immunity

Content: genes co-expressed with the factor in samples of this tissue

Co-expressed genes (300):
TRAC, TRBV18, TRBV4-3, SIRPG, TRBV5-1, FAAH2, TRAV8-4, TRDV1, TRAV8-2, CD3E, CD40LG, TRAV23DV6, KIR3DL1, TRBV4-2, TRBV20-1, TRAV8-1, TC2N, TRBC2, TCF7, EDAR, REG4, CCR8, TRBV9, RP3-477M7.5, TRAV1-1,
TESPA1, TRAV14DV4, TRBV5-4, TRAV13-2, TRAV8-3, KLRC2, TRBV5-5, EXO1, TRAV3, TRBV27, RP11-551L14.7, TRAV20, TRBV12-4, TRBV6-4, TRAV12-2, SKAP1, KLRC4-KLRK1, MAL, TRAV38-1, TRBC1, CD3G, TRBV7-9, RP11-22B23.2, TRBV6-3, CYB5B,
TRAV12-1, TRAV17, UBE2T, TRBV7-7, TRDC, IGKV1D-33, SH2D2A, NUSAP1, CTD-2318O12.1, TRBV6-2, FANCI, NUF2, TRBV6-5, TRAV1-2, TRAV12-3, ATAD2, PCNA, TRBV4-1, SIGLEC29P, KIR2DS2, SIGLEC28P, PBK, TRAV13-1, PRAC2, TRBV29-1,
SF3B3, FEN1, CKS1B, SLFN13, IFITM5, TRAV22, TCL1A, RAD54L, ZAP70, PLK4, TCL1B, AC005682.6, RACGAP1, ORC1, ITK, GIMAP5, SNX18P7, GIMAP7, MNX1, TMPO, WDHD1, SKA3, UBASH3A, ADAT1, KIF11,
GAS2, KLRC3, TOP2A, NUP37, RRM1, CSE1L, GZMK, TRBV5-7, TRAV16, MELK, BUB1B, RFC3, RP11-325P15.1, TRDJ3, UHRF1, TRBV12-3, KIR3DL2, TRAV8-6, TRBV19, GLT1D1, RFWD3, CDC25C, DTL, BORA, ASF1B,
NLRP6, TRDJ2, TUBB, KPNA2, ASPM, TRDV2, GINS1, CENPN, C12orf75, CCT3, NCAPD3, TRAV38-2DV8, CDCA2, ONECUT2, ADAMTS18, LL22NC03-24A12.9, TUBA8, BRCA1, RP11-402J7.2, POLA1, LCT, NUP205, NOL11, SHCBP1, RP11-599J14.2,
CCDC68, RP11-693N9.2, RAN, HMSD, ILF2, CDC25A, POLQ, RPL12P10, MCM7, CIP2A, NKD2, NUP160, NCAPG2, TRAV6, KAZALD1, KARS1, RP11-551L14.8, GINS2, TIMELESS, KNL1, HOXB4, NUP153, TRAV26-1, UTP20, STIL,
MND1, USP10, TTK, MCM6, DHFRP1, UTP4, NCAPG, NBPF13P, SLF1, FANCA, TRDJ4, CCT5, BRIX1, ZWINT, TPD52, NUP107, MCM4, FANCB, ACTL6A, MCM10, TP63, NDC80, KIF2C, CDK1, KIF23,
AURKA, USP1, MYBPH, RP11-520B13.8, MCM3, NEK2, GMNN, TPX2, BRI3BP, CASP2, PARPBP, NELFCD, WNT10B, FAM111B, ESPL1, TRGV9, ERLEC1P1, TRBV6-1, HEATR1, CEP55, DLGAP5, KIF14, KLRK1, METTL18, SMC2,
DUSP5P1, CDCA8, SPAG5, TCF19, PDLIM1, TRBV24-1, GPN3, BIRC5, CDC45, TP53, KNTC1, SRPK1, KICS2, GCSHP5, NT5DC1, MRPL49, NUP155, CDC6, UBE2C, HJURP, LBR, CKS2, MKI67, RP11-326C3.4, DDN,
PPWD1, PRR11, HPDL, BLM, MPHOSPH9, CD2, TUBA1B, TRBV3-1, HSP90AB1, CENPF, RP11-415I12.2, CCT2, URB2, ZNF705EP, TMEM209, SLC7A6, TRAV36DV7, RFC5, ZBED1P1, WDR76, DEK, RUMY3, TTF2, PPIL1, MAD2L1,
RRM2, TMEM221, TRAV19, FARSB, BUB1, CS, TRBV23-1, TRAV2, GNL3LP1, API5, RPLP0, HELLS, DLX1, TRAV9-2, RP11-38J22.2, HMMR, SEPTIN6, NCAPD2, PTMA, SIX4, TBX20, E2F8, ANP32E, FAM220CP, VN1R51P
